# repair of mitotic kinetochore microtubule attachment defect

Organism: Danio rerio
Source: Gene Ontology annotations
Aspect: biological process
Evidence codes: ISS sequence or structural similarity

The mitotic cell cycle process where kinetochore microtubule attachment defects are corrected.

Genes annotated directly (1):
- aurkb (aurora kinase B): involved in, ISS

Identifier: GO:0140273
Synonyms: correction of mitotic kinetochore microtubule attachment defects; repair of mitotic kinetochore microtubule attachment defects
Parent terms: is a repair of kinetochore microtubule attachment defect; is a mitotic cell cycle process; part of mitotic metaphase chromosome alignment
